# organic anion transmembrane transporter activity (GO:0008514)

Organism: Mus musculus
Source: miEAA, GO Annotations indirect mature

microRNAs (18):
mmu-miR-466e-5p mmu-miR-466p-5p mmu-miR-466i-5p mmu-miR-297b-5p mmu-miR-297c-5p mmu-miR-466a-5p mmu-miR-466k mmu-miR-466l-5p mmu-miR-511-3p mmu-miR-1187 mmu-miR-466d-5p mmu-miR-694 mmu-miR-297a-5p mmu-miR-802-5p mmu-miR-698-3p mmu-let-7b-5p mmu-miR-1198-5p mmu-miR-129-5p
